Lymphatic Endothelial Cell -Subcapsular Sinus Ceiling - Lymph Node
Homo sapiens, Enrichr library HuBMAP ASCTplusB augmented 2022

Set type: marker genes of a cell type
Resource: https://hubmapconsortium.github.io/ccf-asct-reporter/

Genes (112):
A2M, ACKR1, ACKR4, ACVRL1, ALPL, APLNR, APOE, C1QA, C1QB, C1QC, C1S, C3, C5AR1, C7, CADM3, CAV1, CAVIN2, CCL2, CCN2, CCR1, CD14, CD163, CD33, CD34, CD68,
CDC42EP5, CDH11, CDH13, CDH5, CLDN11, CMKLR1, CNRIP1, COL1A2, COL4A1, CP, CPXM2, CSF1R, CSF3R, CSRP2, CX3CL1, DAB2, DLC1, DPT, EDNRB, EFEMP1, EGFLAM, ELMO1, FBN1, FIBIN, FMO2,
FMO3, FPR1, GGTA1P, GJA1, GNG11, HGF, HTRA1, IGFBP7, IL33, IL3RA, IRAK3, ISLR, ITGA8, ITGAM, KIRREL1, LDB2, LMO2, LYVE1, MARCO, MEDAG, MEOX2, MFAP4, MMP14, MMP2, MYCT1,
NRP2, NT5E, NUDT4, OLFML2B, OLFML3, PDGFRA, PDPN, PECAM1, PLSCR4, PMP22, PODN, POSTN, PRKG1, PROX1, PRRX1, PTPRC, RAMP2, RUNX1T1, S100A16, S100A8, SERPINF1, SERPING1, SLCO2B1, STAB1, STARD8,
SULF1, SYDE1, TEK, THY1, TIMP3, TMEM176A, TNC, TNFRSF9, TRPC6, VCAN, VSIG4, ZNF423
